Organism: Homo sapiens
Source: GTRD 20.06 (part 4 of 13)
Method: at least one ChIP-seq meta-cluster of the factor in the promoter, -1000 to +100 bp from the transcription start site

Bound genes, continued:
ENSG00000165121 ENSG00000166104 ENSG00000166272 ENSG00000166848 ENSG00000166984 ENSG00000167774 ENSG00000167807 ENSG00000168630 ENSG00000168746 ENSG00000168852 ENSG00000169075 ENSG00000169084 ENSG00000169093 ENSG00000169253 ENSG00000170089 ENSG00000170919 ENSG00000171570 ENSG00000171714 ENSG00000172014 ENSG00000172148 ENSG00000172746 ENSG00000172799 ENSG00000172974 ENSG00000173366 ENSG00000173867
ENSG00000173954 ENSG00000174403 ENSG00000174678 ENSG00000174715 ENSG00000174840 ENSG00000174912 ENSG00000175170 ENSG00000175779 ENSG00000176007 ENSG00000176124 ENSG00000176183 ENSG00000176222 ENSG00000176232 ENSG00000176243 ENSG00000176510 ENSG00000176659 ENSG00000176700 ENSG00000176812 ENSG00000176882 ENSG00000176912 ENSG00000176923 ENSG00000176933 ENSG00000176998 ENSG00000177173 ENSG00000177261
ENSG00000177337 ENSG00000177418 ENSG00000177738 ENSG00000177770 ENSG00000177776 ENSG00000177803 ENSG00000177822 ENSG00000177855 ENSG00000178081 ENSG00000178130 ENSG00000178556 ENSG00000178631 ENSG00000178636 ENSG00000178654 ENSG00000178734 ENSG00000178836 ENSG00000178882 ENSG00000179038 ENSG00000179082 ENSG00000179141 ENSG00000179277 ENSG00000179342 ENSG00000179362 ENSG00000179967 ENSG00000180015
ENSG00000180071 ENSG00000180172 ENSG00000180189 ENSG00000180385 ENSG00000180389 ENSG00000180610 ENSG00000180867 ENSG00000181101 ENSG00000181135 ENSG00000181222 ENSG00000181227 ENSG00000181355 ENSG00000181511 ENSG00000181741 ENSG00000181819 ENSG00000182057 ENSG00000182109 ENSG00000182257 ENSG00000182347 ENSG00000182351 ENSG00000182621 ENSG00000182814 ENSG00000182912 ENSG00000182921 ENSG00000183022
ENSG00000183308 ENSG00000183432 ENSG00000183514 ENSG00000183586 ENSG00000183663 ENSG00000183674 ENSG00000183688 ENSG00000183929 ENSG00000184012 ENSG00000184068 ENSG00000184188 ENSG00000184220 ENSG00000184303 ENSG00000184414 ENSG00000184423 ENSG00000184523 ENSG00000185041 ENSG00000185087 ENSG00000185168 ENSG00000185960 ENSG00000186047 ENSG00000186152 ENSG00000186184 ENSG00000186301 ENSG00000186369
ENSG00000186448 ENSG00000186493 ENSG00000186676 ENSG00000186854 ENSG00000186940 ENSG00000187172 ENSG00000187534 ENSG00000187536 ENSG00000187653 ENSG00000187695 ENSG00000187812 ENSG00000187870 ENSG00000187988 ENSG00000188002 ENSG00000188086 ENSG00000188185 ENSG00000188223 ENSG00000188280 ENSG00000188365 ENSG00000188459 ENSG00000188477 ENSG00000188646 ENSG00000188707 ENSG00000188828 ENSG00000188831
ENSG00000188850 ENSG00000188985 ENSG00000189002 ENSG00000189145 ENSG00000196096 ENSG00000196114 ENSG00000196205 ENSG00000196266 ENSG00000196295 ENSG00000196301 ENSG00000196383 ENSG00000196395 ENSG00000196593 ENSG00000196605 ENSG00000196656 ENSG00000196741 ENSG00000196826 ENSG00000196951 ENSG00000197099 ENSG00000197182 ENSG00000197214 ENSG00000197364 ENSG00000197376 ENSG00000197445 ENSG00000197536
ENSG00000197582 ENSG00000197670 ENSG00000197744 ENSG00000197815 ENSG00000197912 ENSG00000197943 ENSG00000198106 ENSG00000198211 ENSG00000198454 ENSG00000198526 ENSG00000198788 ENSG00000198923 ENSG00000198948 ENSG00000199319 ENSG00000199415 ENSG00000199640 ENSG00000199719 ENSG00000199730 ENSG00000199831 ENSG00000199883 ENSG00000199906 ENSG00000199927 ENSG00000200084 ENSG00000200091 ENSG00000200131
ENSG00000200243 ENSG00000200304 ENSG00000200649 ENSG00000200783 ENSG00000200832 ENSG00000200867 ENSG00000200966 ENSG00000201010 ENSG00000201078 ENSG00000201423 ENSG00000201428 ENSG00000201458 ENSG00000201533 ENSG00000201581 ENSG00000201583 ENSG00000201600 ENSG00000201715 ENSG00000201827 ENSG00000201912 ENSG00000201931 ENSG00000202099 ENSG00000202344 ENSG00000202360 ENSG00000202415 ENSG00000202512
ENSG00000203307 ENSG00000203321 ENSG00000203363 ENSG00000203387 ENSG00000203395 ENSG00000203397 ENSG00000203414 ENSG00000203435 ENSG00000203441 ENSG00000203497 ENSG00000203546 ENSG00000203588 ENSG00000203616 ENSG00000203648 ENSG00000203706 ENSG00000203709 ENSG00000203761 ENSG00000203804 ENSG00000204003 ENSG00000204011 ENSG00000204053 ENSG00000204055 ENSG00000204060 ENSG00000204072 ENSG00000204121
ENSG00000204183 ENSG00000204188 ENSG00000204194 ENSG00000204352 ENSG00000204422 ENSG00000204429 ENSG00000204434 ENSG00000204528 ENSG00000204529 ENSG00000204584 ENSG00000204652 ENSG00000204662 ENSG00000204685 ENSG00000204709 ENSG00000204791 ENSG00000204860 ENSG00000204872 ENSG00000204894 ENSG00000205018 ENSG00000205056 ENSG00000205100 ENSG00000205105 ENSG00000205312 ENSG00000205361 ENSG00000205424
ENSG00000205433 ENSG00000205449 ENSG00000205464 ENSG00000205534 ENSG00000205579 ENSG00000205596 ENSG00000205622 ENSG00000205716 ENSG00000205754 ENSG00000205794 ENSG00000205971 ENSG00000206090 ENSG00000206120 ENSG00000206144 ENSG00000206145 ENSG00000206417 ENSG00000206549 ENSG00000206702 ENSG00000206828 ENSG00000207922 ENSG00000211643 ENSG00000211673 ENSG00000211674 ENSG00000211676 ENSG00000211678
ENSG00000212127 ENSG00000212163 ENSG00000212371 ENSG00000212380 ENSG00000212555 ENSG00000212717 ENSG00000212743 ENSG00000212978 ENSG00000213025 ENSG00000213032 ENSG00000213046 ENSG00000213058 ENSG00000213061 ENSG00000213073 ENSG00000213078 ENSG00000213117 ENSG00000213118 ENSG00000213126 ENSG00000213128 ENSG00000213137 ENSG00000213148 ENSG00000213149 ENSG00000213157 ENSG00000213159 ENSG00000213160
ENSG00000213170 ENSG00000213172 ENSG00000213174 ENSG00000213177 ENSG00000213184 ENSG00000213189 ENSG00000213197 ENSG00000213201 ENSG00000213204 ENSG00000213205 ENSG00000213209 ENSG00000213210 ENSG00000213212 ENSG00000213228 ENSG00000213232 ENSG00000213277 ENSG00000213279 ENSG00000213297 ENSG00000213303 ENSG00000213328 ENSG00000213332 ENSG00000213355 ENSG00000213362 ENSG00000213386 ENSG00000213400
ENSG00000213409 ENSG00000213438 ENSG00000213443 ENSG00000213452 ENSG00000213453 ENSG00000213461 ENSG00000213467 ENSG00000213486 ENSG00000213513 ENSG00000213525 ENSG00000213526 ENSG00000213530 ENSG00000213539 ENSG00000213560 ENSG00000213568 ENSG00000213569 ENSG00000213579 ENSG00000213587 ENSG00000213594 ENSG00000213601 ENSG00000213605 ENSG00000213612 ENSG00000213620 ENSG00000213642 ENSG00000213645
ENSG00000213667 ENSG00000213673 ENSG00000213701 ENSG00000213704 ENSG00000213721 ENSG00000213735 ENSG00000213761 ENSG00000213763 ENSG00000213770 ENSG00000213772 ENSG00000213783 ENSG00000213786 ENSG00000213856 ENSG00000213857 ENSG00000213866 ENSG00000213875 ENSG00000213888 ENSG00000213904 ENSG00000213926 ENSG00000213959 ENSG00000213962 ENSG00000213964 ENSG00000213976 ENSG00000213981 ENSG00000213985
ENSG00000213997 ENSG00000213999 ENSG00000214031 ENSG00000214035 ENSG00000214041 ENSG00000214045 ENSG00000214077 ENSG00000214106 ENSG00000214121 ENSG00000214132 ENSG00000214141 ENSG00000214145 ENSG00000214161 ENSG00000214189 ENSG00000214190 ENSG00000214195 ENSG00000214200 ENSG00000214223 ENSG00000214264 ENSG00000214265 ENSG00000214266 ENSG00000214281 ENSG00000214286 ENSG00000214289 ENSG00000214301
ENSG00000214347 ENSG00000214369 ENSG00000214380 ENSG00000214433 ENSG00000214439 ENSG00000214465 ENSG00000214533 ENSG00000214534 ENSG00000214546 ENSG00000214559 ENSG00000214581 ENSG00000214602 ENSG00000214646 ENSG00000214657 ENSG00000214743 ENSG00000214759 ENSG00000214772 ENSG00000214796 ENSG00000214807 ENSG00000214812 ENSG00000214815 ENSG00000214820 ENSG00000214821 ENSG00000214823 ENSG00000214825
ENSG00000214826 ENSG00000214853 ENSG00000214867 ENSG00000214869 ENSG00000214875 ENSG00000214881 ENSG00000214900 ENSG00000214904 ENSG00000214973 ENSG00000214975 ENSG00000214976 ENSG00000214999 ENSG00000215006 ENSG00000215023 ENSG00000215049 ENSG00000215067 ENSG00000215102 ENSG00000215105 ENSG00000215110 ENSG00000215117 ENSG00000215120 ENSG00000215146 ENSG00000215154 ENSG00000215156 ENSG00000215158
ENSG00000215165 ENSG00000215177 ENSG00000215179 ENSG00000215184 ENSG00000215221 ENSG00000215237 ENSG00000215283 ENSG00000215284 ENSG00000215286 ENSG00000215288 ENSG00000215296 ENSG00000215317 ENSG00000215349 ENSG00000215351 ENSG00000215353 ENSG00000215380 ENSG00000215409 ENSG00000215418 ENSG00000215440 ENSG00000215447 ENSG00000215448 ENSG00000215452 ENSG00000215464 ENSG00000215477 ENSG00000215478
ENSG00000215482 ENSG00000215483 ENSG00000215486 ENSG00000215493 ENSG00000215546 ENSG00000215571 ENSG00000215572 ENSG00000215720 ENSG00000215734 ENSG00000215785 ENSG00000215790 ENSG00000215802 ENSG00000215811 ENSG00000215812 ENSG00000215838 ENSG00000215840 ENSG00000215871 ENSG00000215873 ENSG00000215878 ENSG00000215881 ENSG00000216331 ENSG00000216347 ENSG00000216364 ENSG00000216378 ENSG00000216412
ENSG00000216439 ENSG00000216519 ENSG00000216523 ENSG00000216621 ENSG00000216624 ENSG00000216657 ENSG00000216663 ENSG00000216721 ENSG00000216723 ENSG00000216753 ENSG00000216775 ENSG00000216781 ENSG00000216913 ENSG00000216966 ENSG00000217041 ENSG00000217094 ENSG00000217120 ENSG00000217159 ENSG00000217314 ENSG00000217372 ENSG00000217488 ENSG00000217495 ENSG00000217527 ENSG00000217539 ENSG00000217566
ENSG00000217585 ENSG00000217643 ENSG00000217718 ENSG00000217786 ENSG00000217801 ENSG00000217805 ENSG00000217862 ENSG00000217878 ENSG00000217950 ENSG00000218018 ENSG00000218027 ENSG00000218048 ENSG00000218173 ENSG00000218175 ENSG00000218180 ENSG00000218198 ENSG00000218213 ENSG00000218261 ENSG00000218283 ENSG00000218475 ENSG00000218483 ENSG00000218502 ENSG00000218537 ENSG00000218574 ENSG00000218582
ENSG00000218586 ENSG00000218617 ENSG00000218672 ENSG00000218676 ENSG00000218749 ENSG00000218772 ENSG00000218793 ENSG00000218868 ENSG00000218890 ENSG00000218976 ENSG00000218980 ENSG00000219027 ENSG00000219039 ENSG00000219085 ENSG00000219088 ENSG00000219149 ENSG00000219159 ENSG00000219163 ENSG00000219273 ENSG00000219274 ENSG00000219294 ENSG00000219368 ENSG00000219375 ENSG00000219387 ENSG00000219487
ENSG00000219491 ENSG00000219553 ENSG00000219565 ENSG00000219608 ENSG00000219622 ENSG00000219681 ENSG00000219700 ENSG00000219757 ENSG00000219806 ENSG00000219891 ENSG00000219926 ENSG00000219930 ENSG00000219992 ENSG00000219993 ENSG00000220125 ENSG00000220130 ENSG00000220131 ENSG00000220139 ENSG00000220240 ENSG00000220347 ENSG00000220370 ENSG00000220378 ENSG00000220412 ENSG00000220483 ENSG00000220540
ENSG00000220666 ENSG00000220730 ENSG00000220734 ENSG00000220745 ENSG00000220804 ENSG00000220884 ENSG00000220924 ENSG00000220937 ENSG00000220960 ENSG00000220986 ENSG00000221031 ENSG00000221042 ENSG00000221184 ENSG00000221514 ENSG00000221571 ENSG00000221857 ENSG00000221879 ENSG00000221891 ENSG00000221930 ENSG00000221990 ENSG00000222024 ENSG00000222343 ENSG00000222386 ENSG00000222438 ENSG00000222439
ENSG00000222449 ENSG00000222589 ENSG00000222736 ENSG00000222895 ENSG00000222974 ENSG00000223012 ENSG00000223039 ENSG00000223117 ENSG00000223118 ENSG00000223282 ENSG00000223299 ENSG00000223349 ENSG00000223396 ENSG00000223398 ENSG00000223401 ENSG00000223403 ENSG00000223419 ENSG00000223429 ENSG00000223436 ENSG00000223455 ENSG00000223458 ENSG00000223473 ENSG00000223475 ENSG00000223476 ENSG00000223478
ENSG00000223479 ENSG00000223485 ENSG00000223488 ENSG00000223498 ENSG00000223503 ENSG00000223505 ENSG00000223508 ENSG00000223509 ENSG00000223511 ENSG00000223519 ENSG00000223528 ENSG00000223538 ENSG00000223539 ENSG00000223546 ENSG00000223559 ENSG00000223595 ENSG00000223599 ENSG00000223605 ENSG00000223612 ENSG00000223615 ENSG00000223635 ENSG00000223646 ENSG00000223653 ENSG00000223657 ENSG00000223669
ENSG00000223672 ENSG00000223704 ENSG00000223714 ENSG00000223716 ENSG00000223725 ENSG00000223734 ENSG00000223741 ENSG00000223745 ENSG00000223749 ENSG00000223751 ENSG00000223768 ENSG00000223782 ENSG00000223791 ENSG00000223797 ENSG00000223799 ENSG00000223804 ENSG00000223812 ENSG00000223813 ENSG00000223815 ENSG00000223836 ENSG00000223843 ENSG00000223849 ENSG00000223874 ENSG00000223896 ENSG00000223897
ENSG00000223899 ENSG00000223928 ENSG00000223935 ENSG00000223965 ENSG00000223967 ENSG00000223984 ENSG00000224001 ENSG00000224032 ENSG00000224040 ENSG00000224043 ENSG00000224054 ENSG00000224063 ENSG00000224066 ENSG00000224071 ENSG00000224078 ENSG00000224079 ENSG00000224080 ENSG00000224086 ENSG00000224092 ENSG00000224093 ENSG00000224097 ENSG00000224110 ENSG00000224128 ENSG00000224129 ENSG00000224136
ENSG00000224155 ENSG00000224157 ENSG00000224160 ENSG00000224161 ENSG00000224167 ENSG00000224172 ENSG00000224187 ENSG00000224195 ENSG00000224204 ENSG00000224220 ENSG00000224222 ENSG00000224232 ENSG00000224235 ENSG00000224237 ENSG00000224238 ENSG00000224256 ENSG00000224260 ENSG00000224273 ENSG00000224277 ENSG00000224295 ENSG00000224301 ENSG00000224307 ENSG00000224311 ENSG00000224318 ENSG00000224321
ENSG00000224322 ENSG00000224331 ENSG00000224333 ENSG00000224334 ENSG00000224337 ENSG00000224341 ENSG00000224344 ENSG00000224358 ENSG00000224361 ENSG00000224366 ENSG00000224367 ENSG00000224388 ENSG00000224400 ENSG00000224411 ENSG00000224418 ENSG00000224431 ENSG00000224441 ENSG00000224448 ENSG00000224452 ENSG00000224458 ENSG00000224465 ENSG00000224467 ENSG00000224476 ENSG00000224479 ENSG00000224486
ENSG00000224497 ENSG00000224505 ENSG00000224535 ENSG00000224540 ENSG00000224543 ENSG00000224553 ENSG00000224565 ENSG00000224570 ENSG00000224579 ENSG00000224602 ENSG00000224604 ENSG00000224607 ENSG00000224611 ENSG00000224614 ENSG00000224616 ENSG00000224620 ENSG00000224637 ENSG00000224640 ENSG00000224647 ENSG00000224664 ENSG00000224666 ENSG00000224669 ENSG00000224671 ENSG00000224677 ENSG00000224680
ENSG00000224711 ENSG00000224713 ENSG00000224719 ENSG00000224727 ENSG00000224732 ENSG00000224751 ENSG00000224758 ENSG00000224761 ENSG00000224764 ENSG00000224771 ENSG00000224786 ENSG00000224806 ENSG00000224807 ENSG00000224816 ENSG00000224825 ENSG00000224829 ENSG00000224834 ENSG00000224836 ENSG00000224839 ENSG00000224856 ENSG00000224861 ENSG00000224886 ENSG00000224887 ENSG00000224888 ENSG00000224896
ENSG00000224897 ENSG00000224906 ENSG00000224911 ENSG00000224916 ENSG00000224928 ENSG00000224944 ENSG00000224946 ENSG00000224962 ENSG00000224987 ENSG00000224988 ENSG00000225008 ENSG00000225014 ENSG00000225022 ENSG00000225027 ENSG00000225028 ENSG00000225039 ENSG00000225046 ENSG00000225053 ENSG00000225063 ENSG00000225066 ENSG00000225076 ENSG00000225094 ENSG00000225098 ENSG00000225099 ENSG00000225105
ENSG00000225112 ENSG00000225122 ENSG00000225138 ENSG00000225155 ENSG00000225156 ENSG00000225169 ENSG00000225170 ENSG00000225173 ENSG00000225185 ENSG00000225193 ENSG00000225194 ENSG00000225205 ENSG00000225209 ENSG00000225216 ENSG00000225221 ENSG00000225226 ENSG00000225234 ENSG00000225253 ENSG00000225259 ENSG00000225263 ENSG00000225264 ENSG00000225275 ENSG00000225282 ENSG00000225302 ENSG00000225329
ENSG00000225334 ENSG00000225336 ENSG00000225358 ENSG00000225360 ENSG00000225365 ENSG00000225371 ENSG00000225385 ENSG00000225386 ENSG00000225398 ENSG00000225401 ENSG00000225402 ENSG00000225407 ENSG00000225413 ENSG00000225418 ENSG00000225422 ENSG00000225442 ENSG00000225446 ENSG00000225475 ENSG00000225506 ENSG00000225510 ENSG00000225511 ENSG00000225513 ENSG00000225521 ENSG00000225522 ENSG00000225530
ENSG00000225551 ENSG00000225561 ENSG00000225580 ENSG00000225603 ENSG00000225613 ENSG00000225632 ENSG00000225639 ENSG00000225642 ENSG00000225650 ENSG00000225675 ENSG00000225678 ENSG00000225693 ENSG00000225701 ENSG00000225711 ENSG00000225719 ENSG00000225720 ENSG00000225727 ENSG00000225728 ENSG00000225741 ENSG00000225742 ENSG00000225745 ENSG00000225746 ENSG00000225760 ENSG00000225762 ENSG00000225770
ENSG00000225774 ENSG00000225779 ENSG00000225806 ENSG00000225807 ENSG00000225808 ENSG00000225811 ENSG00000225813 ENSG00000225814 ENSG00000225839 ENSG00000225842 ENSG00000225850 ENSG00000225851 ENSG00000225857 ENSG00000225864 ENSG00000225870 ENSG00000225871 ENSG00000225880 ENSG00000225885 ENSG00000225905 ENSG00000225911 ENSG00000225914 ENSG00000225925 ENSG00000225938 ENSG00000225940 ENSG00000225947
ENSG00000225964 ENSG00000225969 ENSG00000225971 ENSG00000225975 ENSG00000225978 ENSG00000225979 ENSG00000225981 ENSG00000225990 ENSG00000225992 ENSG00000226004 ENSG00000226007 ENSG00000226025 ENSG00000226032 ENSG00000226036 ENSG00000226040 ENSG00000226041 ENSG00000226045 ENSG00000226046 ENSG00000226048 ENSG00000226054 ENSG00000226057 ENSG00000226059 ENSG00000226068 ENSG00000226074 ENSG00000226085
ENSG00000226098 ENSG00000226117 ENSG00000226119 ENSG00000226131 ENSG00000226133 ENSG00000226148 ENSG00000226166 ENSG00000226193 ENSG00000226196 ENSG00000226199 ENSG00000226200 ENSG00000226209 ENSG00000226212 ENSG00000226213 ENSG00000226220 ENSG00000226233 ENSG00000226239 ENSG00000226243 ENSG00000226263 ENSG00000226273 ENSG00000226284 ENSG00000226301 ENSG00000226314 ENSG00000226329 ENSG00000226330
ENSG00000226352 ENSG00000226355 ENSG00000226363 ENSG00000226386 ENSG00000226390 ENSG00000226394 ENSG00000226419 ENSG00000226420 ENSG00000226427 ENSG00000226435 ENSG00000226441 ENSG00000226445 ENSG00000226455 ENSG00000226465 ENSG00000226468 ENSG00000226472 ENSG00000226477 ENSG00000226478 ENSG00000226507 ENSG00000226510 ENSG00000226515 ENSG00000226519 ENSG00000226532 ENSG00000226549 ENSG00000226553
ENSG00000226557 ENSG00000226558 ENSG00000226564 ENSG00000226570 ENSG00000226580 ENSG00000226592 ENSG00000226595 ENSG00000226604 ENSG00000226608 ENSG00000226636 ENSG00000226644 ENSG00000226652 ENSG00000226658 ENSG00000226659 ENSG00000226668 ENSG00000226677 ENSG00000226683 ENSG00000226693 ENSG00000226695 ENSG00000226702 ENSG00000226747 ENSG00000226756 ENSG00000226767 ENSG00000226774 ENSG00000226779
ENSG00000226781 ENSG00000226783 ENSG00000226803 ENSG00000226819 ENSG00000226820 ENSG00000226822 ENSG00000226825 ENSG00000226827 ENSG00000226840 ENSG00000226853 ENSG00000226856 ENSG00000226859 ENSG00000226862 ENSG00000226863 ENSG00000226864 ENSG00000226875 ENSG00000226878 ENSG00000226881 ENSG00000226886 ENSG00000226900 ENSG00000226912 ENSG00000226933 ENSG00000226942 ENSG00000226944 ENSG00000226945
ENSG00000226954 ENSG00000226962 ENSG00000226964 ENSG00000226965 ENSG00000226968 ENSG00000226976 ENSG00000226977 ENSG00000226981 ENSG00000226986 ENSG00000226987 ENSG00000226999 ENSG00000227004 ENSG00000227008 ENSG00000227009 ENSG00000227014 ENSG00000227018 ENSG00000227028 ENSG00000227036 ENSG00000227038 ENSG00000227055 ENSG00000227068 ENSG00000227072 ENSG00000227078 ENSG00000227081 ENSG00000227087
ENSG00000227088 ENSG00000227110 ENSG00000227118 ENSG00000227133 ENSG00000227135 ENSG00000227138 ENSG00000227141 ENSG00000227154 ENSG00000227175 ENSG00000227179 ENSG00000227195 ENSG00000227198 ENSG00000227201 ENSG00000227203 ENSG00000227205 ENSG00000227212 ENSG00000227227 ENSG00000227233 ENSG00000227236 ENSG00000227243 ENSG00000227245 ENSG00000227262 ENSG00000227271 ENSG00000227295 ENSG00000227313
ENSG00000227368 ENSG00000227376 ENSG00000227393 ENSG00000227397 ENSG00000227398 ENSG00000227406 ENSG00000227413 ENSG00000227417 ENSG00000227425 ENSG00000227432 ENSG00000227438 ENSG00000227454 ENSG00000227468 ENSG00000227482 ENSG00000227486 ENSG00000227487 ENSG00000227492 ENSG00000227508 ENSG00000227514 ENSG00000227532 ENSG00000227537 ENSG00000227540 ENSG00000227543 ENSG00000227581 ENSG00000227585
ENSG00000227589 ENSG00000227593 ENSG00000227604 ENSG00000227624 ENSG00000227634 ENSG00000227638 ENSG00000227644 ENSG00000227653 ENSG00000227666 ENSG00000227671 ENSG00000227685 ENSG00000227702 ENSG00000227706 ENSG00000227708 ENSG00000227709 ENSG00000227710 ENSG00000227713 ENSG00000227722 ENSG00000227725 ENSG00000227738 ENSG00000227742 ENSG00000227745 ENSG00000227755 ENSG00000227758 ENSG00000227765
ENSG00000227766 ENSG00000227773 ENSG00000227775 ENSG00000227790 ENSG00000227799 ENSG00000227803 ENSG00000227817 ENSG00000227832 ENSG00000227834 ENSG00000227835 ENSG00000227836 ENSG00000227838 ENSG00000227840 ENSG00000227842 ENSG00000227845 ENSG00000227852 ENSG00000227857 ENSG00000227873 ENSG00000227882 ENSG00000227907 ENSG00000227910 ENSG00000227911 ENSG00000227919 ENSG00000227925 ENSG00000227934
ENSG00000227946 ENSG00000227953 ENSG00000227959 ENSG00000227962 ENSG00000227968 ENSG00000227971 ENSG00000227992 ENSG00000228007 ENSG00000228015 ENSG00000228027 ENSG00000228037 ENSG00000228043 ENSG00000228044 ENSG00000228045 ENSG00000228056 ENSG00000228065 ENSG00000228074 ENSG00000228076 ENSG00000228082 ENSG00000228095 ENSG00000228098 ENSG00000228121 ENSG00000228141 ENSG00000228144 ENSG00000228146
ENSG00000228158 ENSG00000228161 ENSG00000228173 ENSG00000228174 ENSG00000228175 ENSG00000228201 ENSG00000228211 ENSG00000228236 ENSG00000228238 ENSG00000228242 ENSG00000228247 ENSG00000228252 ENSG00000228259 ENSG00000228261 ENSG00000228262 ENSG00000228265 ENSG00000228274 ENSG00000228275 ENSG00000228283 ENSG00000228288 ENSG00000228289 ENSG00000228291 ENSG00000228293 ENSG00000228305 ENSG00000228318
ENSG00000228322 ENSG00000228323 ENSG00000228327 ENSG00000228328 ENSG00000228335 ENSG00000228340 ENSG00000228347 ENSG00000228348 ENSG00000228350 ENSG00000228364 ENSG00000228366 ENSG00000228372 ENSG00000228393 ENSG00000228404 ENSG00000228432 ENSG00000228437 ENSG00000228445 ENSG00000228450 ENSG00000228466 ENSG00000228477 ENSG00000228481 ENSG00000228485 ENSG00000228499 ENSG00000228504 ENSG00000228506
ENSG00000228507 ENSG00000228510 ENSG00000228512 ENSG00000228525 ENSG00000228532 ENSG00000228548 ENSG00000228585 ENSG00000228589 ENSG00000228590 ENSG00000228600 ENSG00000228601 ENSG00000228613 ENSG00000228616 ENSG00000228620 ENSG00000228624 ENSG00000228639 ENSG00000228663 ENSG00000228665 ENSG00000228702 ENSG00000228703 ENSG00000228709 ENSG00000228737 ENSG00000228750 ENSG00000228751 ENSG00000228755
ENSG00000228776 ENSG00000228782 ENSG00000228791 ENSG00000228799 ENSG00000228801 ENSG00000228807 ENSG00000228814 ENSG00000228816 ENSG00000228835 ENSG00000228839 ENSG00000228848 ENSG00000228860 ENSG00000228903 ENSG00000228917 ENSG00000228918 ENSG00000228933 ENSG00000228938 ENSG00000228948 ENSG00000228953 ENSG00000228956 ENSG00000228957 ENSG00000228958 ENSG00000228962 ENSG00000228966 ENSG00000228974
ENSG00000228979 ENSG00000228982 ENSG00000228986 ENSG00000229016 ENSG00000229020 ENSG00000229023 ENSG00000229032 ENSG00000229036 ENSG00000229048 ENSG00000229052 ENSG00000229060 ENSG00000229068 ENSG00000229081 ENSG00000229086 ENSG00000229097 ENSG00000229101 ENSG00000229106 ENSG00000229112 ENSG00000229115 ENSG00000229122 ENSG00000229143 ENSG00000229155 ENSG00000229161 ENSG00000229167 ENSG00000229173
ENSG00000229182 ENSG00000229201 ENSG00000229204 ENSG00000229207 ENSG00000229220 ENSG00000229228 ENSG00000229237 ENSG00000229241 ENSG00000229259 ENSG00000229273 ENSG00000229276 ENSG00000229282 ENSG00000229288 ENSG00000229291 ENSG00000229294 ENSG00000229299 ENSG00000229325 ENSG00000229334 ENSG00000229338 ENSG00000229358 ENSG00000229360 ENSG00000229365 ENSG00000229367 ENSG00000229384 ENSG00000229386
ENSG00000229388 ENSG00000229390 ENSG00000229399 ENSG00000229401 ENSG00000229407 ENSG00000229409 ENSG00000229421 ENSG00000229435 ENSG00000229436 ENSG00000229440 ENSG00000229462 ENSG00000229466 ENSG00000229473 ENSG00000229485 ENSG00000229486 ENSG00000229492 ENSG00000229497 ENSG00000229498 ENSG00000229520 ENSG00000229530 ENSG00000229539 ENSG00000229546 ENSG00000229550 ENSG00000229559 ENSG00000229582
ENSG00000229590 ENSG00000229593 ENSG00000229594 ENSG00000229598 ENSG00000229599 ENSG00000229609 ENSG00000229647 ENSG00000229658 ENSG00000229666 ENSG00000229672 ENSG00000229692 ENSG00000229694 ENSG00000229703 ENSG00000229704 ENSG00000229707 ENSG00000229715 ENSG00000229716 ENSG00000229723 ENSG00000229738 ENSG00000229747 ENSG00000229749 ENSG00000229751 ENSG00000229754 ENSG00000229758 ENSG00000229766
ENSG00000229782 ENSG00000229785 ENSG00000229786 ENSG00000229792 ENSG00000229814 ENSG00000229830 ENSG00000229836 ENSG00000229840 ENSG00000229857 ENSG00000229862 ENSG00000229875 ENSG00000229878 ENSG00000229886 ENSG00000229900 ENSG00000229911 ENSG00000229918 ENSG00000229922 ENSG00000229931 ENSG00000229946 ENSG00000229947 ENSG00000229948 ENSG00000229970 ENSG00000229988 ENSG00000229989 ENSG00000229992
ENSG00000229999 ENSG00000230003 ENSG00000230005 ENSG00000230021 ENSG00000230024 ENSG00000230026 ENSG00000230035 ENSG00000230039 ENSG00000230043 ENSG00000230046 ENSG00000230056 ENSG00000230061 ENSG00000230079 ENSG00000230084 ENSG00000230091 ENSG00000230092 ENSG00000230097 ENSG00000230098 ENSG00000230101 ENSG00000230104 ENSG00000230118 ENSG00000230122 ENSG00000230124 ENSG00000230132 ENSG00000230138
ENSG00000230140 ENSG00000230142 ENSG00000230155 ENSG00000230157 ENSG00000230161 ENSG00000230165 ENSG00000230170 ENSG00000230182 ENSG00000230184 ENSG00000230185 ENSG00000230191 ENSG00000230201 ENSG00000230202 ENSG00000230204 ENSG00000230212 ENSG00000230216 ENSG00000230227 ENSG00000230243 ENSG00000230244 ENSG00000230249 ENSG00000230258 ENSG00000230267 ENSG00000230271 ENSG00000230284 ENSG00000230289
ENSG00000230290 ENSG00000230299 ENSG00000230300 ENSG00000230309 ENSG00000230310 ENSG00000230312 ENSG00000230313 ENSG00000230322 ENSG00000230323 ENSG00000230328 ENSG00000230337 ENSG00000230365 ENSG00000230385 ENSG00000230400 ENSG00000230415 ENSG00000230418 ENSG00000230428 ENSG00000230438 ENSG00000230457 ENSG00000230465 ENSG00000230474 ENSG00000230477 ENSG00000230485 ENSG00000230500 ENSG00000230515
ENSG00000230521 ENSG00000230525 ENSG00000230526 ENSG00000230530 ENSG00000230535 ENSG00000230555 ENSG00000230564 ENSG00000230570 ENSG00000230571 ENSG00000230585 ENSG00000230593 ENSG00000230604 ENSG00000230607 ENSG00000230611 ENSG00000230612 ENSG00000230626 ENSG00000230630 ENSG00000230634 ENSG00000230637 ENSG00000230641 ENSG00000230647 ENSG00000230658 ENSG00000230661 ENSG00000230671 ENSG00000230681
ENSG00000230682 ENSG00000230690 ENSG00000230695 ENSG00000230706 ENSG00000230710 ENSG00000230718 ENSG00000230729 ENSG00000230731 ENSG00000230757 ENSG00000230783 ENSG00000230789 ENSG00000230807 ENSG00000230820 ENSG00000230821 ENSG00000230823 ENSG00000230832 ENSG00000230833 ENSG00000230834 ENSG00000230840 ENSG00000230865 ENSG00000230866 ENSG00000230882 ENSG00000230899 ENSG00000230910 ENSG00000230914

Factor: MYC (MYC proto-oncogene, bHLH transcription factor)
